Gene set: Bardet-Biedl Syndrome
Organism: Homo sapiens
Source: Enrichr library DisGeNET
Set type: genes associated with a disease
Resource: https://www.disgenet.org

Genes (61):
- BBS7 (Bardet-Biedl syndrome 7)
- IFT172 (intraflagellar transport 172)
- WDPCP (WD repeat containing planar cell polarity effector)
- TMEM67 (transmembrane protein 67)
- STUB1 (STIP1 homology and U-box containing protein 1)
- ARL6 (ARF like GTPase 6)
- MKKS (MKKS centrosomal shuttling protein)
- RAB8A (RAB8A, member RAS oncogene family)
- BBS2 (Bardet-Biedl syndrome 2)
- STOML3 (stomatin like 3)
- AZIN1 (antizyme inhibitor 1)
- BBS4 (Bardet-Biedl syndrome 4)
- RCVRN (recoverin)
- ALMS1 (ALMS1 centrosome and basal body associated protein)
- PECAM1 (platelet and endothelial cell adhesion molecule 1)
- ZDHHC24 (zDHHC palmitoyltransferase 24)
- CEP131 (centrosomal protein 131)
- CCDC28B (coiled-coil domain containing 28B)
- TRPV1 (transient receptor potential cation channel subfamily V member 1)
- BBS5 (Bardet-Biedl syndrome 5)
- FEZ1 (fasciculation and elongation protein zeta 1)
- MARVELD2 (MARVEL domain containing 2)
- ASTN2 (astrotactin 2)
- TRIM32 (tripartite motif containing 32)
- MUL1 (mitochondrial E3 ubiquitin protein ligase 1)
- GLIS2 (GLIS family zinc finger 2)
- CFAP418 (cilia and flagella associated protein 418)
- PRKN (parkin RBR E3 ubiquitin protein ligase)
- MKS1 (MKS transition zone complex subunit 1)
- IFT27 (intraflagellar transport 27)
- IQCB1 (IQ motif containing B1)
- NPY (neuropeptide Y)
- LEP (leptin)
- TRAPPC3 (trafficking protein particle complex subunit 3)
- INVS (inversin)
- CXCL8 (C-X-C motif chemokine ligand 8)
- RFX1 (regulatory factor X1)
- MAGEL2 (MAGE family member L2)
- BBS9 (Bardet-Biedl syndrome 9)
- INSR (insulin receptor)
- FLVCR2 (FLVCR choline and putative heme transporter 2)
- VEGFA (vascular endothelial growth factor A)
- BBS1 (Bardet-Biedl syndrome 1)
- NPHP1 (nephrocystin 1)
- TTC8 (tetratricopeptide repeat domain 8)
- SHH (sonic hedgehog signaling molecule)
- SDCCAG8 (SHH signaling and ciliogenesis regulator SDCCAG8)
- CEP290 (centrosomal protein 290)
- CBLL2 (Cbl proto-oncogene like 2)
- PYY3 (peptide YY 3 (pseudogene))
- BBS12 (Bardet-Biedl syndrome 12)
- LZTFL1 (leucine zipper transcription factor like 1)
- NMB (neuromedin B)
- APP (amyloid beta precursor protein)
- INPP5E (inositol polyphosphate-5-phosphatase E)
- PCM1 (pericentriolar material 1)
- NDN (necdin, MAGE family member)
- BBS10 (Bardet-Biedl syndrome 10)
- NPY2R (neuropeptide Y receptor Y2)
- TBC1D32 (TBC1 domain family member 32)
- BBIP1 (BBSome interacting protein 1)
